Dysarthria
Homo sapiens, Harmonizome dataset DisGeNET Gene-Disease Associations

Dysarthric speech is a general description referring to a neurological speech disorder characterized by poor articulation. Depending on the involved neurological structures, dysarthria may be further classified as spastic, flaccid, ataxic, hyperkinetic and hypokinetic, or mixed. (Human Phenotype Ontology, HP_0001260)

Link: https://www.disgenet.org/browser/0/1/0/C0495694
Set type: disease
Association: gene-disease associations curated from genetic association studies
Measurement: genetic association by data aggregation from genome-wide association and other genetic association studies

Genes (473):
SCN2A, SYT14, FLRT3, PNKP, PCNA, MAPT, FBXL3, ATXN10, TTC19, MATR3, ADPRS, GSS, NDUFS8, PABPN1, XPA, SAMD9L, NUP62, SLC6A1, PROK2, SYNE1, HOXB1, JMJD8, FUS, PIK3R5, MSH6,
PACS1, RPS20, PEX16, SLC13A3, WIPI2, ECHS1, NSMF, MTFMT, NDUFA10, PRNP, ARX, PMS1, DNAJB6, BMPR1A, DDC, FGF8, CPLX1, PMS2, TTPA, GSN, ALS2, ABCA2, RFC2, GPT2, ERCC5,
POLR3B, EBF3, PUM1, HEXB, TACR3, RNF216, EZH2, CTC1, PPP1R15B, ATXN2, MARS2, ADAR, PEX2, ATP7B, RUBCN, SPAST, ATCAY, TBC1D23, KISS1R, MT-ND6, FGF17, XRCC1, SLC19A3, EPM2A, SLC17A5,
PMPCA, DNM1L, XRCC4, MYOT, RAI1, EIF2B4, MRAS, PCGF2, VCP, ARSA, AUH, TDP1, FGF14, NUBPL, VAPB, FOXRED1, GPAA1, PSAP, RAB39B, PNKD, BCL11A, FLRT1, NDUFS2, ELOVL1, ELOVL4,
TACO1, IRF2BPL, RANBP2, HTRA1, SRPX2, FIGNL1, ATXN7, GNS, DMXL2, MLH3, NKX2-1, AR, ENTPD1, PDGFB, SNCA, AFG3L2, CSTB, HYCC1, LYRM7, B4GALNT1, ATP2B3, A2ML1, PLD3, CISD2, OPTN,
CHD2, HS6ST1, SPG7, MT-CO2, UROC1, CTNND1, COXFA4, ZNF592, BIN1, CACNB4, ATP8A2, APTX, DGKK, CSE1L, ATXN8, CHRNE, GLE1, LIMK1, TTR, RNASEH1, MT-ATP6, CA8, BRAF, LIPT1, GALT,
TOR1A, GTF2H5, NSUN2, SLC1A3, GRIN2A, POLG2, PDYN, NFASC, TRIM37, THPO, CHMP2B, SPRY4, CTSF, BCS1L, GLUD2, ATP1A2, MT-ND1, DAB1, MAN2B1, SOX10, FTL, INPP5K, NKX6-2, PLA2G6, CAPN1,
CP, EIF2B1, TOP3A, NRAS, LZTR1, TMEM106B, RFXAP, MSH2, MCF2L, TIMM8A, SDHA, NPC2, SLC16A2, MED13L, CLN3, ATXN3, CSF1R, AP4B1, AMACR, MTPAP, WDR81, FOXP2, PIEZO2, CACNA1G, GTF2I,
EEF2, GLRX5, HPCA, KMT2B, PANK2, WFS1, NDUFA2, NR4A2, NDUFV1, VLDLR, MRE11, SEMA4A, TRAPPC11, DUSP6, ELOVL5, EIF2B5, PEX10, SCARB2, PET100, ELN, KCTD7, TARDBP, SCO2, ERCC2, PPP2R2B,
GRM1, CACNA1A, VWA3B, RASA2, CAMTA1, MPI, PDE10A, VPS13D, VPS13A, POLR3A, SACS, BIVM-ERCC5, AARS2, XPR1, RRM2B, LMNB1, GNAO1, RIT1, KCNA1, SIGMAR1, POLG, KCTD17, PNPLA8, BCAR1, SERPINI1,
ATL1, GRID2, GBA1, CHRNA1, SNAP25, ADH1C, DYNC1I2, PRICKLE1, RRAS, GJB1, PSD, NEK1, ALDH3A2, KAT6B, DRD3, SIL1, NDUFS4, ADCY5, TUBB4A, CCDC141, PRDM8, VAMP1, EPCAM, SETX, NOP56,
GTF2IRD1, CYP7B1, SQSTM1, FGFR3, ATP1A3, HMGCL, FEZF1, WWOX, SNCAIP, FAN1, TECPR2, TBK1, DCTN1, CLIP2, CWF19L1, PRPS1, TANGO2, SURF1, TBP, GOSR2, NDUFA13, SPEG, FAT2, MT-CO3, PIK3CA,
BAZ1B, NDUFS1, MT-ND4, SOS1, BEAN1, DEGS1, COX15, MAPK8IP3, ATXN1, SUFU, COX10, DCAF17, SPG11, PSEN1, PLP1, RFXANK, RTTN, JPH3, RYR1, NHLRC1, NPC1, ATN1, FXN, SLC35A1, PCYT1A,
OPA3, HACE1, DDHD2, DCC, COQ2, EIF2B2, CACNA2D2, PRKRA, SLC52A2, SEPSECS, HESX1, NDUFAF6, UBA5, TMEM11, KCNA4, FBXO7, MPL, KIF1C, SLC30A10, COASY, TREX1, CCDC88C, RFC1, FMR1, RNF113A,
SLC52A3, SLC25A4, GJA1, GBA2, TK2, CIITA, SLC2A1, PNPLA6, PFN1, TGFBR2, ERLIN1, KCND3, SLC9A1, SPART, ANOS1, PLEKHG4, MLH1, JAK2, TBC1D24, MAP2K1, ABHD12, MECR, FARS2, NDUFA12, TBCE,
MYORG, WDR73, NDUFV2, MT-ND5, ERCC3, PDE8B, TUBB3, MME, IFRD1, RAF1, GCLC, THAP1, PTPN11, ERCC4, ANO10, ITPR1, DCX, ZBTB11, KRAS, LRP12, NDUFS3, TTN, SMS, SPR, ALDH18A1,
FGFR1, REPS1, CHD3, MMUT, COA7, DNAJC6, GJC2, TMEM240, TPP1, LRP2, FA2H, MICOS13, NDUFS7, WDR11, RARS1, SLC18A2, NDUFAF2, MTRFR, GTF2E2, PMM2, KCNC3, MPLKIP, PROKR2, PGM3, CAMK4,
UBQLN2, SEMA3A, COLQ, GAN, ATP13A2, EIF2B3, MT-CO1, GFPT1, TBL2, CTNNB1, ERCC8, HPRT1, AAAS, ABCB7, NDUFAF5, TTBK2, XK, IL17RD, TGM6, PDHA1, GFM2, NDUFA9, KLC2, SYNJ1, CHD7,
HSD17B10, SOS2, GDAP2, STAC3, ADA2, KCNC1, RPIA, C9orf72, PDGFRB, RFX5, CHCHD10, TWNK, SLC20A2, C19orf12, HEPACAM, REEP1, STUB1, DARS2, ATM, SPTBN2, PRKCG, MAP2K2, ZFYVE26
